# Organic anion transporters

Organism: Homo sapiens
Source: Harmonizome dataset Reactome Pathways 2024
Set type: pathway
Association: protein-pathway associations from curated pathways
Measurement: association by literature curation

Genes (12):
- SLC25A10 (solute carrier family 25 member 10)
- SLC17A6 (solute carrier family 17 member 6)
- SLC25A1 (solute carrier family 25 member 1)
- SLC17A8 (solute carrier family 17 member 8)
- SLC5A5 (solute carrier family 5 member 5)
- SLC17A5 (solute carrier family 17 member 5)
- SLC25A11 (solute carrier family 25 member 11)
- SLC25A18 (solute carrier family 25 member 18)
- SLC25A22 (solute carrier family 25 member 22)
- SLC17A7 (solute carrier family 17 member 7)
- SLC17A1 (solute carrier family 17 member 1)
- SLC5A8 (solute carrier family 5 member 8)

Link: https://reactome.org/PathwayBrowser/#/R-HSA-428643
